Organism: Schizosaccharomyces pombe
Source: PomBase single-locus phenotype annotations

Genes whose perturbation gives this phenotype (11):
- res2 (MBF transcription factor complex subunit Res2): res2delta (deletion, transcript expression level) PMID:11781565
- cid13 (cytoplasmic poly(A) polymerase Cid13): cid13delta (deletion, transcript expression level) PMID:12062100
- cdc10 (DNA-binding transcription factor, MBF transcription factor complex subunit Cdc10): cdc10-2E (amino_acid_mutation, Not assayed or wild type, transcript expression level) PMID:19750219
- cds1 (replication checkpoint kinase cds1): cds1delta (deletion, transcript expression level) PMID:16252005; cds1delta (deletion, quantitative PCR) PMID:26912660; cds1delta (deletion, transcript expression level) PMID:19750219
- tor1 (TORC2 serine/threonine protein kinase Tor1): tor1delta (deletion, quantitative PCR) PMID:26912660
- yox1 (MBF complex corepressor Yox1): yox1-SATA (amino_acid_mutation, Not assayed or wild type, transcript expression level) PMID:24006488
- gad8 (serine/threonine protein kinase (AGC family) Gad8): gad8delta (deletion, quantitative PCR) PMID:26912660
- set2 (histone lysine H3-K36 methyltransferase Set2): set2delta (deletion, transcript expression level) PMID:28903048
- res1 (MBF transcription factor complex subunit Res1): res1delta (deletion, transcript expression level) PMID:11781565
- rad3 (ATR checkpoint kinase Rad3): rad3delta (deletion, transcript expression level) PMID:16252005; rad3delta (deletion, transcript expression level) PMID:19750219
- rad1 (checkpoint clamp complex protein Rad1): rad1-1 (unknown, Not assayed or wild type, transcript expression level) PMID:8842148

Phenotype: decreased RNA level during cellular response to hydroxyurea
A cell phenotype observed in the vegetative growth phase of the life cycle in which the amount of RNA measured in a cell during a cellular response to hydroxyurea is lower than normal. Total RNA or a specific RNA may be affected.
Identifier: FYPO:0002975
Synonyms: decreased RNA level during cellular response to HU; decreased RNA level during cellular response to hydroxyurea during vegetative growth; decreased transcript level during cellular response to hydroxyurea; reduced RNA level during cellular response to hydroxyurea
Parent terms: is a decreased RNA level during vegetative growth
